Transcription factor: ZKSCAN2 (zinc finger with KRAB and SCAN domains 2)
Species: Homo sapiens
Database: ChEA3 tissue library, heart
Content: genes co-expressed with the factor in samples of this tissue

Co-expressed genes (300):
BEND3, ZNF625, ZNF571, XKR5, RP11-15H20.8, PSPC1, ENPP7P8, ZNF608, TUBA1B, TET3, FBXW8, SIAH1, SPIN4, H2BC12, DYRK2, TIAM2, ZNF43, SGO1, RPS3AP34, ASXL3, ZNF701, TPM3P9, CENPN, BACH2, RP11-113C12.4,
RP11-167N24.3, DHX57, RP13-726E6.2, ANKEF1, BTBD3, EXOSC10, EDRF1, ZNF778, ZNF462, NVL, RBM4B, ZC3H12B, STAM, STXBP4, ALOX12P2, WRN, NCBP3, TMEM254, CCND2, HNRNPU, MYCL, E2F5, SASS6, ZNF519, GLYATL1,
DGCR8, NUP214, AC007875.2, CDC14A, ZNF124, DTNB, USP6NL, CSNK2A1, ZNF714, PHLPP2, RP11-317B17.4, RAD54L2, EAF1, ATP6V0A2, PRKAB1, TTF2, ZNF93, POLD3, ZNF256, CDC123, ZNF28, HMGB1P21, ZNF140, ZNF134, CEP152,
TLK2, ZNF552, LHX4, TET1, LRRC37A9P, ALG10, E2F8, CBX5, API5, DNMBP, CLSTN2, KNOP1, MTERF1, ZMYM4, NCAPD3, FAM86B1, TULP4, MIS12, SP1, ZBTB35, ZNF708, PA2G4, DGKK, HSPA14, ZNF549,
CCNF, CFAP91, NUP155, HNRNPA1P14, DONSON, ZBTB39, IPO5P1, FAM234B, TIAM1, PRIM1, FIRRM, NEMP1, ZNF525, DCTN5, CSNK2A2, ZKSCAN7, ZNF761, CCDC18, ZNF85, STIL, SENP1, USP10, WWOX, SKA1, STIM2,
ARID2, ZNF614, FAM86DP, CIT, KDM6A, DYNAP, STOX1, ZNF551, HELLS, SGPL1, TTC28, DET1, STRBP, B3GALT5, MCM8, ATXN7L3B, REST, GRK3, TCTN2, GPATCH2L, NBPF1, ITFG2, CLUHP3, SIN3A, LEF1,
CFL1P1, C21orf91, DCP1A, WDR89, ZSCAN12, CCDC150P1, BICD1, NOL10, NUP153, NUP50, USP30, ZNF273, ZNF232, TAF1A, EMC3-AS1, FAM149B1, RAD52, RFWD3, ZNF92, SMAD1, DTL, OBI1, FAM227A, RP11-175P13.3, NCAPG,
BRIP1, ADAM28, USP3, ZIK1, MYB, ZBED3, ZNF254, CTTNBP2, ZNF543, LRIG3, ERI2, EP400, CHMP1B2P, UNC119B, ACVR2A, LRRC37BP1, TNFRSF13C, PRDM4, MEIS1, UTP4, RPP38, MCM9, PRICKLE1, DDIAS, SLC35F4,
TRIM71, ACVR2B, ZNF730, EPC1, CSE1L, KIF23, AP000350.6, GINS1, CCDC171, KHDRBS2, ZNF154, MAL2, GRIN2A, PRICKLE2, RAD51AP1, ZNF490, RFX4, PCGF3, TANC2, ZNF195, POLE, RP11-598P20.3, ARSL, PCDH7, BMPER,
GLYAT, FGF10, LSM12P1, NKD1, PRDM2, DNAH14, MCM10, CNOT1, ZNF876P, KIF27, OPRM1, CHRNA5, CDK2, BRAP, VN1R81P, ERCC8, GTF3C2, SUZ12P1, CENPV, TAF5L, MED13L, AFF2, ZNF280B, NRP2, PPFIA1,
KIF18A, HASPIN, SYT10, ZSCAN25, GABPB1, RP11-646I6.3, ARHGAP42, FGD6, TCF20, EZH2, NETO1, CCDC77, MAPKAPK5, RRM2, THAP9, CECR7, POGK, SLC35B4, C5orf34, TESPA1, SETD4, BAALC, ZNF35, TRPV6, PARG,
SLC37A4, MRPS31P5, ZNF623, PRR4, CCNJ, NPAP1, MINAR1, H2AZ1, ZNF852, ZNF107, YAE1, CASP2, TRIM17, QSER1, ESR2, LAMA1, YPEL4, GNPNAT1, FBXO5, RIPK4, LRRC37B, RBL1, ZNF530, RFC3, B4GALT6
